mitochondrial protein catabolic process
Sus scrofa, Gene Ontology annotations

The chemical reactions and pathways resulting in the breakdown of a mitochondrial protein. This process is necessary to maintain the healthy state of mitochondria and is thought to occur via the induction of an intramitochondrial lysosome-like organelle that acts to eliminate the damaged oxidised mitochondrial proteins without destroying the mitochondrial structure.

Identifier: GO:0035694
Synonyms: catabolism of mitochondrial protein; degradation of damaged mitochondrial protein
Parent terms: is a protein catabolic process; part of mitochondrion organization
Aspect: biological process
Evidence codes: IBA biological aspect of ancestor; IEA electronic annotation; ISS sequence or structural similarity

Genes annotated directly (1):
- SPATA18 (spermatogenesis associated 18): involved in, IEA; IBA; ISS

Genes annotated directly: involved in, IEA (4):
- PISD (phosphatidylserine decarboxylase)
- BNIP3L (BCL2 interacting protein 3 like)
- BNIP3 (BCL2 interacting protein 3)
- LONP1 (lon peptidase 1, mitochondrial)
